Joubert syndrome 20
Mus musculus, Alliance of Genome Resources disease annotations

A Joubert syndrome that has material basis in compound heterozygous mutation in the TMEM231 gene on chromosome 16q23.

Identifier: DOID:0110989
Synonyms: JBTS20
Parent terms: is a Joubert syndrome
Evidence codes: IEA electronic annotation

Associated genes (1):
- Tmem231 (transmembrane protein 231): implicated via orthology, IEA based on TMEM231 (Hsa)
